Gene set: succinate-coa ligase complex (gdp-forming)
Species: Homo sapiens
Database: Harmonizome dataset COMPARTMENTS Text-mining Protein Localization Evidence Scores
Description: A heterodimeric enzyme complex, usually composed of an alpha and beta chain. Functions in the TCA cycle, hydrolyzing succinyl-CoA into succinate and CoA, thereby forming GTP. (Gene Ontology, GO_0045244)
Set type: cellular component
Association: protein-cellular component associations from automated text-mining of biomedical literature
Measurement: association by text-mining

Genes (8):
NARS1 ETF1 SNX9 HSP90AB1 AARS1 TPM2 SUCLG2 FGF2
